# PMC3226433-1756-8935-4-20-S1.XLS-Table S4 Myc KD Gene Exp change-Genes Up-Regulated In Myc KD hESC

Organism: Homo sapiens
Source: Enrichr library Rummagene signatures
Set type: gene sets mined from supplementary tables of open-access papers
Resource: https://rummagene.com/

Labelled up (1716):
TMEM121, PDCD7, CTNND2, ACTG2, TAB2, ZCCHC12, CDH4, PITPNA, IGFBP4, FUCA2, SMYD2, DCLK1, KAT2B, CIP2A, PPT2, LRRN3, HPR, CGB2, SLC16A3, PRR7, RDH10, OR52A5, VCAN, MAGED1, NEXN,
SLITRK2, SVIL, SUV39H2, KIDINS220, IGSF3, NDN, EPDR1, TSPAN13, ENPP2, ATOSB, SST, CGB5, TGFBR3, TMEM123, BOC, MTMR6, ABHD6, ZCCHC18, EIF5A2, ZNF410, TNFAIP3, PLSCR4, MIDEAS, COL1A1, CTSH,
ARL1, B3GALT6, IGDCC3, SLIT2, HDAC8, GAD1, MYL9, CDKN1C, IFIT1B, DNAJB9, LURAP1, KANK4, NIPSNAP3A, NAV2, FCHSD2, PRPH, THBS2, TEX264, ZNF426, ADGRL2, SLC7A6, EDNRB, NDUFC2-KCTD14, RABEP1, ENTREP1,
SCARB2, PIDD1, GLB1L, CCDC71, DET1, SMARCA1, ODAD2, WNT10B, C1QTNF5, APCDD1, SLK, CNTNAP1, F2R, DCLRE1B, DCX, FGB, EPHB3, RECK, AXL, UFD1, DLL3, MN1, MAFB, FAM43B, SYT2,
FZD9, MAMLD1, GLS, GH1, HIF1AN, EGR2, SLC2A10, NIPA1, DRC7, SH3RF2, RAB40B, PBK, CDH6, DKK1, EPHB1, ECRG4, EDNRA, RNF103, MSL2, MOSPD1, IRX3, EPHA4, ZNF503, S1PR3, IL11RA,
F3, SUSD6, PITRM1, DNAJB1, ME1, DUSP9, CADM1, PTMS, PHKB, BEND6, SHB, ADRB2, HEY1, TYMS, NLGN3, CSHL1, TM4SF1, MEIS3P1, H4C1, NEU1, TRAFD1, ATOSA, PDE3B, COPZ1, SLC2A1,
CDO1, HEXA, PAM, GPX7, CD164, PCIF1, NDUFC2, PNMA1, PFDN6, GABBR2, DNASE1, RAD50, DNER, SPON1, P4HA1, IDO2, CCDC167, TTC3, CYFIP2, CABLES2, ULK2, CSNK2A2, KCTD18, MERTK, ZNF146,
SNX25, SMAD3, JAM2, EOGT, TMF1, LSAMP, PALM, BPNT2, SALL1, PRRX1, SLC12A2, DYRK3, HRC, NECAB2, SORBS2, DPY19L4, NECAB3, HS3ST1, CUL7, AKR1B15, CTDSPL2, ZFP1, GHR, YAF2, ETAA1,
RNASE10, TCEA3, CHSY1, GSTA2, MOB3A, TIMP1, MIXL1, CRNKL1, FBXL13, TULP1, ZNF25, SFMBT1, ACP2, ECHDC3, RHOB, MFRP, TMED10, HEXIM2, WDR91, RAB33B, LOX, BAHD1, TENT5C, SERPINB9, H2AC4,
SACS, CASP7, GPR37, LZTFL1, ZDHHC14, EID2, ADAMTSL2, MTTP, CPEB3, CCND1, PARD3, KLHL7, CALCR, LMO2, IGFBP2, LCAT, ANP32A, ABCD3, PKP2, AHDC1, MGST2, CROT, FKBP9, ANGPTL4, TMEM47,
MARS2, ACE2, PCDH19, TASOR, ATP1A2, BACE1, IPO7, ZNF385A, FGF19, APOA2, EPAS1, TPRG1L, VAMP5, XCR1, ID2, NKIRAS1, POLD3, OTULINL, RNF121, TFAP2A, REEP4, NRP1, CYTL1, HP, SPRYD3,
TBXT, HMG20B, KLF1, PKIG, RDH5, OBI1, VASH1, TANC1, RAB40A, ATP8B3, LRP5, CTSZ, MED23, DLG4, KDM4B, CNNM4, RSBN1, FDXR, NMU, KIAA1328, PRIM2, PROC, SUCO, PBX3, TRIM3,
TIAM1, C1QTNF6, KIF13A, LGALS3BP, CX3CL1, SAP18, CRISPLD1, METRN, DNAJB4, ANKRD9, CGB8, BGN, SLC2A14, CDC50A, SLC2A3, LYPD1, MAPK10, TMEM245, ARHGEF17, OSBPL6, PPARGC1A, PCP4, F2, ZNF189, AKAP7,
PLEKHA6, PAK3, H4C15, CA13, PRR3, SBSPON, NDFIP1, WDR35, TCF12, PRRG2, MESD, GTF2H1, BACE2, PPP1R3D, MAP6D1, CDH12, ITGAV, BAALC, ESS2, RLF, NPY, ZCCHC24, PAPPA, FOXA1, CNKSR3,
RUNDC1, UNC79, SLC22A5, KLHL14, PTPRJ, TSPAN18, GPC3, TXNRD1, SLITRK5, TNFAIP6, COPB1, ARHGEF1, UHRF1, CRTAP, ATG5, FOSL1, PRKAG1, MVK, HOXB4, RABIF, H4C3, EXT2, LRP1, INPP1, ZSCAN25,
PIGN, TP53INP1, MATN2, MLLT6, S100A16, LMNB1, LAMP5, SUSD1, SPRY2, CDK8, LHX1, ARNT, TBL2, P3H1, TMEFF2, LAMB1, SCCPDH, MBOAT2, APOBEC3D, CARNMT1, NRGN, PTN, AXIN2, APOA1, TICAM2,
PLTP, IFT22, SP8, GHDC, BMPR2, PSMD5, KIAA1217, CPNE3, SATB2, TDP2, CA4, GREM1, CAPN11, HOMEZ, GBX2, GALNT4, PLAT, ADGRB2, PCDH20, ANKRD6, COL1A2, F10, NRM, MAP2K4, DRAXIN,
CEP55, DAP, FOXQ1, RASSF2, ZC3H6, MMAA, TTLL1, SPARC, TST, PXYLP1, ITGA5, IFI27, APOBEC3G, HES5, SLC35D2, LIFR, PHLDB2, RAP2A, CMPK1, ACTC1, TMEM50A, WNT3A, STRA6, PLEKHA3, EGLN1,
TXNDC5, PHLDA3, PTPRM, ASB13, ARB2A, YWHAE, ZHX1, ZBTB21, AP1S1, ASS1, FZD10, CD27, PKIA, LOXL1, SGPL1, USE1, VPS54, TPP1, DDC, ZNF562, CXCL5, SYNDIG1, PAX6, LAMB2, MAGEH1,
KLHL13, SORCS2, ALDH5A1, P4HA2, LANCL2, TNFRSF10A, TMEM62, APOB, SERPINA5, BAMBI, TNFRSF11B, GBE1, SMTN, PEX19, FBLN2, MAMDC4, DNAJC21, TPBG, TESK1, CTBS, CHST3, NCALD, CDKN1A, ACAD8, DDX52,
OTOF, MED18, ZC3H12B, MUSTN1, MTCH2, CEL, CDX2, LGI2, FAAP20, SDSL, NRTN, DDHD2, NDRG1, ARRDC3, H4C8, COL13A1, ACTA2, LRP4, SH3BGRL3, SERP2, PHETA1, MYBL2, GSTA5, SDK2, AFAP1L2,
GALNT1, HES3, PROS1, DMRTA1, TGFBR1, COL18A1, RSBN1L, LPIN2, CREM, TSEN34, TNS3, ANGPTL2, ARHGEF6, AGRN, HSPB8, KIFAP3, GDPD2, SLC39A8, LHFPL1, TFAP4, NID2, NOX4, MAP2K2, ANK2, CHML,
TNS4, SYT4, RCOR3, PANK1, PLAU, ROCK1, IFIH1, ASB9, C5, SCT, IL13RA1, PALLD, TARS3, REV3L, PLD3, RIPK1, ABI3, CBFB, TBKBP1, COL4A1, KCNG1, SNX16, ZNF112, DPYSL4, TCEAL7,
PRNP, DEFA5, HOXA2, NRXN3, SOCS1, BCAR3, PROM2, CDC42EP4, PAQR8, MOB3C, EPHX4, BRD8, RPS23, NDST1, GDF11, H2AC8, KIF4B, ZNF266, ST3GAL3, PTGS1, TMEM127, EXOC6, GNG11, SLC35D1, AP1M1,
CYB5R1, LONP2, PLCB1, C1RL, EGF, LAMC1, TOR1AIP1, APLP2, LEMD1, CRABP2, PAFAH1B1, HIF1A, BMP4, PERP, TNFRSF10B, RBMX2, ANXA1, KANK3, SCRG1, FBXL2, NLRP1, CBR3, TTC29, DTX2, LRRN2,
GOLT1B, GNG2, GGNBP2, APLP1, TACC1, HAND1, DLL1, RPS6KL1, SELENOT, LRFN5, EFNB2, CCND2, DPP4, ENC1, PORCN, GPRC5C, CDH11, SLC29A4, TSPAN3, BCORL1, CCDC9, ARL4C, HBP1, SOX21, CHRD,
PDGFRA, F2RL1, WDR27, AAR2, CNTNAP2, NKD1, TGS1, OSGIN1, HADHA, IRX2, GAMT, DAB2, EFNA1, MKNK1, ZFHX4, EMP1, TMEM128, GMPR, ZNRF2, TOB1, APOBEC3H, EXOC8, BTBD6, MFAP4, HOXA5,
GPM6A, FGA, RAB22A, ZNF878, COLEC12, PPIC, CDK6, PLOD2, CRAT, ZFHX2, CDK19, CTHRC1, ZER1, PRDM1, MSN, GRM3, LUM, TAGLN3, FHIP2A, FAM89A, TINF2, PSKH1, ANTXR2, RNF113A, TMED7,
PPP3CB, MEIS3P2, CPD, INPP5D, CCR7, DMXL1, SLC22A23, COG8, FAM89B, IER3, CRIP1, CTXN1, TNFRSF19, NEFH, SOCS2, PKM, EVA1B, CRYAB, ERBB2, RAB32, IFI27L1, FRZB, FNDC5, CPS1, FZD2,
SRPX, IKBIP, MSI1, ITGB1, HSPA1A, BLM, TMEM59L, ACAD11, CTSK, SLC1A2, ADAMTS4, RGCC, COL5A2, DENND2A, CD47, KITLG, OTULIN, PPP1R3C, TAC1, ST6GALNAC3, ZNF185, LRRC3, GET3, VEZF1, SPOCK1,
LINGO2, FLRT3, PAIP1, WDR81, PIP5K1A, EPHA2, ANXA2, VOPP1, GJA4, DUSP4, ATG16L1, TNFRSF10C, TCTN3, ROR2, H4C5, HSDL2, ADGRL3, OLFML2A, SPOCK2, TNFRSF21, FCHO2, TUBGCP3, EDEM1, KLHL4, TIGD5,
MUL1, SYNM, CD68, REN, TP53RK, SCAMP4, OR4C15, PPP1R14C, PAMR1, SCML2, PLEKHA4, LZTS1, CD99, GSTA1, RPS6KC1, ARC, ZNF428, NFYA, NRCAM, NUP98, CD99L2, OPN3, PRKCA, PLCD1, AJAP1,
VGLL3, FAM20C, BST2, RECQL, RAB40AL, SLC27A4, PGM1, FBP1, RFTN2, ST8SIA2, SERAC1, ITPR1, NRBP1, TIGAR, AP2B1, UBR7, TSC22D2, MAGED2, IBA57, EMP3, NEBL, NAPA, HSPA4L, PPP2R2C, APP,
CRIP2, SFRP2, STOX1, FBXL3, PTPRZ1, LMNA, CHST15, PTX3, CALB2, OSCP1, GASK1B, ARL3, LARGE1, BTG3, DKK3, MAP1A, SPA17, RHBDD2, TNC, ZCCHC3, FSTL1, ANO1, ID4, GSTO1, ERCC1,
JAG1, KLF11, COL4A2, GALC, CEP57, CCPG1, NCOA4, TSHZ1, CST3, PSENEN, LHPP, PCDH10, CERCAM, RAB11B, ATXN10, BMP6, KCTD10, TIPE1, AK1, NACC2, MSX2, LYN, CEP41, TIPARP, DAG1,
SH3D19, MAN2B2, NFIX, PVR, TNFRSF12A, TLE4, PTGER4, FAT2, LRRN4, CD151, AASDHPPT, GRINA, ARRB1, MON2, CAPN7, ATP2B4, MESP1, BBS9, RBP1, TMEM65, RBMS2, LIX1L, UBE2J1, OPRK1, PRKG1,
ZNF606, RAB17, RPS27L, LIX1, MEX3B, ATP1A1, MALT1, RASD1, FOXJ1, SUFU, PPIL6, KMT5A, CD248, SLC7A14, CBX1, NUCB2, FNDC3A, USP15, STOML1, SNCG, NOTCH1, P3H2, SLC31A1, NAIF1, GGCX,
CERS6, MORN2, RBL2, KLF2, RAB4A, CDC42, RNF144A, HPS6, RBKS, TNFRSF1B, FKBPL, CHURC1, LRP2, CYP11A1, H4C16, PDGFD, USP12, IGFBP7, CPSF2, COLGALT2, HOXB2, HABP2, BIRC2, PLOD1, SDC2,
SERPINH1, GATM, CEP128, ALPK2, CHD7, DNALI1, PHYH, KLHL28, PIK3R1, TGFB1I1, MIMS2, SOX17, ZRANB1, TMEM263, BHLHE40, TNFRSF10D, ALDH1A3, KLHL22, TMEM88, PNMT, CADM4, R3HDM1, GPR143, MEAF6, PRSS35,
YOD1, SEZ6, KLHL20, JAM3, PARD6G, PTPN13, NAB1, RABGEF1, USP47, RIN2, DYNLT3, CYP1B1, PM20D2, INSIG1, SEC61A2, USP3, APLNR, DKK4, H4C4, EFHD1, STIM1, KIF4A, CHST7, PLA2G12B, PTPRD,
CLDN18, JAG2, IDH2, TMEM35A, SLC16A2, RHOU, SLC9A6, CDH10, KLHL5, IER5, HYOU1, SCAMP2, HAS2, NTS, MACROH2A2, RSPO3, LRIG3, CD1D, KIFC1, LCMT2, TLNRD1, ARID5B, SMG8, PMP22, FBLN1,
ASF1B, CKAP4, FZD4, TCHP, PIGH, SHBG, GADD45B, ALDH2, STUM, PCDHGB5, IFI27L2, BMPR1A, LAMP2, ADAMTS1, GNAI2, PURA, AQP11, PHTF1, TNFSF9, KCNMB1, ADAM17, ANKMY2, DTD2, CFP, CLDN5,
CABP7, MTM1, GSN, RGS5, MEIS1, MEIS3, BORCS7, SERPINE1, BPGM, LGALS1, LMAN2L, CDC6, VGF, ITGA9, TPK1, SNAP29, SLC67A1, LHCGR, TMEM109, OXCT2, PTH1R, SP5, ATP7B, UNC5D, ZP3,
RTN4, FBXW2, OXSM, PLAC9, WDR41, VIM, KEL, TMEM8B, UST, CYB5R4, MYLIP, TAF15, CSH1, HOMER3, PRSS23, COPG2, TMX4, H4C9, PABPC3, SHLD2, RPS6KA3, HOXB5, CYYR1, AHNAK, DIPK2A,
HTRA1, RGMB, TBC1D19, BRMS1L, TUBB, THAP12, MYCN, RALGDS, NKX3-2, SERTAD2, EFCAB14, ZNF521, ZBTB16, CITED2, TOLLIP, COL5A1, ASXL1, PDLIM7, MAP3K14, SYNJ1, ADSS1, ERCC6L2, RIPOR2, SRC, BIRC6,
PPP3R1, SPRTN, CPE, NMT2, SNX12, GLIPR1, KCNA5, SKI, PAPLN, NAV1, ZEB2, ZFHX3, NUAK2, CYP26A1, RPRM, FAM110B, ZNF250, TRIM2, OCRL, PIEZO2, GH2, B3GNT6, CA2, CD59, GJC1,
AMBP, TTYH3, GAA, ADAMTS9, ZDHHC2, MT2A, DDIT4, RNF182, LGALS7B, JAKMIP2, DHX32, TEX2, DCAF12, PDIK1L, FBN2, DNAJC1, MNX1, BMP2, FCF1, CXCL14, GNAZ, EXT1, ZMIZ1, ADPRH, COL17A1,
BMP5, B4GALT2, SEMA6A, PTPRA, CUEDC1, POFUT1, HMGXB4, IFIT1, SKAP2, COG6, ZNF235, ANGPT1, GLIPR2, HEXIM1, SIK2, BTBD3, RND3, NAA30, EPB41L3, PPM1D, MYL4, PLCD3, SH3BGRL2, CDX1, STK32B,
CHST14, FYTTD1, LIPG, HOXD3, PLAGL1, IER5L, TMEM266, TCFL5, ELF4, B3GLCT, GAS1, ADO, PHLDA1, ASAP2, EFEMP2, SESN3, FZD6, RAB31, FAM222A, FECH, RPS6KA2, OLIG3, FUT8, CDC42EP1, MAML3,
CLDN11, PRKAA1, KIAA0513, CSH2, ACSL4, CLIP3, PARS2, WNT5A, NFIL3, HOXB9, MYL7, RARA, RCN3, SOX3, H4C13, FAM114A2, ZKSCAN2, HMOX1, RASL12, EBI3, GIGYF2, RASL10B, GSTM5, SRR, ANO6,
CGB7, OPTN, COL2A1, LPL, CADM2, SPINK1, ENPP4, SLC25A34, KDELR3, ARHGAP42, ATG4A, GNS, KLF12, NAB2, RAB36, MAP3K8, CHPF, SEMA3C, PIK3R3, TRPC4, TRNAU1AP, STK10, PSTPIP2, MGARP, VASN,
ASCL1, MED13L, MSANTD4, CNTFR, IARS2, RSPH3, MCFD2, CGB3, NNT, PRDM4, ERI1, TMED5, SEC24D, WIPF1, RNF19A, OSBPL11, AP3M1, NIPSNAP3B, CAP2, SERTAD4, AMPH, LCN15, AFF2, PRKD3, RIPOR1,
TNFAIP1, ACAP2, UBE2R2, COMMD3, DCP1B, IRX5, INPP5F, ARVCF, PDE1B, HHEX, ITLN2, FUT4, UBASH3B, ZBTB11, FKBP10, SLCO2A1, CD82, MYOF, CLCF1, ZNF561, ANP32B, NUB1, LHX2, CD44, PCSK1N,
NHSL3, PLPPR2, AP3M2, H4C2, MVB12B, SMARCD3, HLCS, CTSB, INO80B, DHX9, HPCAL1, EPB41L5, TGFBI, SIL1, NOMO3, LRRC17, PTGIS, MEIS2, LEF1, RELN, FZD1, APOBEC3F, CYP2U1, CDH2, GANAB,
TSC22D3, COL4A5, APOBEC3B, DSP, SULF1, MPZL1, PLA2G2A, OSBPL5, NPFFR2, GYPC, PDGFC, ZMAT3, LRRC8D, MMRN1, HSD17B11, ENO3, ARFGAP3, GDPD5, DACT1, ZFP64, AMFR, DOCK8, DERL1, PDGFRB, MED21,
SPATA7, BCHE, ZFX, SSUH2, TXNDC15, WLS, ZBTB41, PARP9, MMP10, FBXO34, NOMO1, RGL1, SUGCT, SLC12A8, CGGBP1, FOXA2, NOMO2, FKBP2, SLC66A2, SESN1, H4C12, SH3PXD2A, PKNOX2, ZIC3, GPX2,
TNNC1, SEC23A, EHD1, WNT3, OAF, SORBS3, SERPINF1, BBS2, SPRED2, CHRNA10, SLC31A2, ST6GALNAC2, MMP2, KNL1, RNF24, POC1B-GALNT4, TTR, FKBP5, CLDN19, TFPI2, MXD4, CAMK2N1, GID4, GATA4, RHOC,
ZNF423, S100A4, ZMAT5, USP38, ST8SIA3, CLN5, TOPORS, HES1, APH1A, SIDT2, FREM1, YIPF5, MAP2, NTF3, PFKFB4, NNAT, POLR3GL, ZNF248, P2RX4, MYL3, NINJ1, TNIP1, RGMA, FLRT2, DNAJB5,
RUFY3, GATA5, ITFG1, TBC1D9, CALCOCO2, KCNF1, USP54, SH3KBP1, GLCCI1, SLC7A7, SPATS2, COL9A2, TMPO, CACNA1E, GAL3ST4, NQO1, B3GNT8, SHC3, FAM181A, DDX20, SPACA9, LGALS7, CAPN2, TCF15, CGB1,
MXRA7, KRT8, TEK, SERPINE2, CDC42EP5, AKR1B10, EMILIN2, IGFBP6, ZKSCAN1, HS6ST2, GALNS, CXCL6, SIAH2, GBA1, TFPI, ANKRD33, TM9SF1, GNB4, GSTM1, MANEA, FZD3, TIMP2, TOGARAM1, DISP1, HAUS6,
ACOX2, TSPAN12, ATRN, AMOT, EFNA3, SPSB4, TMED7-TICAM2, NCAM1, CPXM1, GSTA3, ARL2BP, HOXB8, CASK, FURIN, BAG3, SPATA2, CFAP91, SLC35B2, CYBRD1, EFNB1, IP6K3, MRGPRF, TMEM43, MMUT, WASF3,
PABIR1, DACH1, GDF3, SAMD3, DGLUCY, SALL3, MSRB3, ANXA2P2, ITPKB, GLUD1, ZNF880, CKAP2, PPP1R17, FGF3, IGFBP5, PPP4R2, ALCAM, CAMTA2, TDRD7, NLGN1, FJX1, WAS, HMX2, H4C14, GDF15,
WFIKKN1, MYADM, TNFRSF1A, CLTRN, GSTM2, DCK, TSKU, HTR2C, PNMA2, GADD45A, LDB2, HABP4, KIF24, THEM6, S100A3, TRAK2, PEA15, ST6GALNAC5, COL6A3, ITLN1, HM13, RGS4, GLUD2, GABARAP, ORC4,
MTMR3, SLC9A9, CERT1, CAMK1, APBA2, SEMA3B, NFYB, EOMES, FST, SLC35F1, GGH, NEK2, FRMD4A, FLNC, IL17RD, MFNG, CEP162, KYNU, OLFML3, TENT5A, ADAM9, WNT5B, ASTN1, MBNL3, CDC42SE2,
DYNC1I1, NEK6, ERLIN1, WBP1L, TP53INP2, ID3, FAM167A, CMTM3, BAX, SULF2, BNIP3L, SP3, THRA, IPO5, EIF4ENIF1, GLTP, KDM3A, STMN2, PALS1, NEFM, LEPROTL1, LHFPL6, INKA1, LHB, PLPP7,
REL, TM7SF2, FAM8A1, TMOD1, FABP7, ARHGEF3, SLC15A3, FIBCD1, WDR7, GPALPP1, MORC4, ETV5, MACROH2A1, TERF2IP, PLEKHF2, STARD3NL, VPS4B, EPHX1, SLC49A4, FHOD3, CRLF1, ANP32CP, HOXC8, CXXC5, SNX4,
VIL1, PRICKLE2, ITGA3, H4C6, HDAC11, POGLUT3, H4C11, PLD1, CDK14, NSF, ANTXR1, FAM43A, MT1X, MSX1, GALNT17, CDC25B, CXXC4, ZBTB5, DYNC1LI1, NHERF1, SMARCE1, RAB21, EFEMP1, SPRY1, DDB2,
MYRF, ANKRD46, SPATA18, SLC25A18, ZNF438, DLK1, MAF, PABPC1, CCL2, GP1BB, NUDT18, ALDH1A1, DCN, KBTBD2, COL4A6, AMHR2, DNAJC15, RAB5C, RRAGB, KIF3B, SOX9, S100A6, KBTBD11, CXCL12, COG5,
RAB18, GLT8D1, CAMP, SERTAD1, NRIP1, TSPAN14, SLC71A2, ISL1, GATA6, BTG2, SGPP1, SMAD6, EFNB3, CNIH3, SMIM3, ARNT2

Study: PMC3226433
